Organism: Homo sapiens
Source: miEAA, miRWalk GO mature

microRNAs (96):
- hsa-miR-185-5p
- hsa-miR-95-3p
- hsa-miR-93-3p
- hsa-let-7a-5p
- hsa-miR-222-3p
- hsa-miR-28-3p
- hsa-miR-197-3p
- hsa-miR-1229-3p
- hsa-miR-99a-5p
- hsa-miR-186-5p
- hsa-miR-129-5p
- hsa-miR-24-3p
- hsa-miR-34a-5p
- hsa-miR-214-3p
- hsa-miR-17-3p
- hsa-miR-326
- hsa-miR-196a-5p
- hsa-miR-1296-5p
- hsa-miR-21-5p
- hsa-miR-149-5p
- hsa-miR-155-5p
- hsa-miR-16-5p
- hsa-miR-25-3p
- hsa-miR-598-3p
- hsa-miR-15a-5p
- hsa-miR-18a-3p
- hsa-miR-615-3p
- hsa-miR-877-3p
- hsa-miR-18a-5p
- hsa-miR-221-3p
- hsa-miR-122-5p
- hsa-miR-20a-5p
- hsa-miR-30c-2-3p
- hsa-miR-378a-3p
- hsa-miR-204-5p
- hsa-miR-1260b
- hsa-miR-145-5p
- hsa-miR-378a-5p
- hsa-miR-125b-5p
- hsa-miR-191-5p
- hsa-miR-769-3p
- hsa-miR-335-5p
- hsa-miR-192-5p
- hsa-miR-23b-3p
- hsa-miR-1226-3p
- hsa-miR-15b-5p
- hsa-miR-193b-3p
- hsa-miR-7-5p
- hsa-miR-877-5p
- hsa-miR-1236-3p
- hsa-miR-98-5p
- hsa-miR-425-5p
- hsa-miR-652-3p
- hsa-miR-940
- hsa-miR-324-3p
- hsa-miR-92a-3p
- hsa-miR-324-5p
- hsa-miR-125a-5p
- hsa-let-7c-5p
- hsa-miR-30c-5p
- hsa-miR-210-3p
- hsa-miR-455-3p
- hsa-miR-320a-3p
- hsa-miR-106b-5p
- hsa-miR-103a-3p
- hsa-miR-766-3p
- hsa-miR-744-5p
- hsa-miR-93-5p
- hsa-miR-425-3p
- hsa-miR-19b-3p
- hsa-miR-106a-5p
- hsa-miR-30a-5p
- hsa-let-7d-5p
- hsa-miR-342-3p
- hsa-miR-484
- hsa-let-7b-5p
- hsa-miR-339-5p
- hsa-miR-28-5p
- hsa-miR-9-5p
- hsa-miR-532-3p
- hsa-miR-1-3p
- hsa-miR-361-5p
- hsa-miR-181b-5p
- hsa-miR-505-5p
- hsa-miR-30b-5p
- hsa-miR-124-3p
- hsa-miR-375-3p
- hsa-miR-92b-3p
- hsa-miR-100-5p
- hsa-miR-215-5p
- hsa-miR-331-3p
- hsa-miR-373-3p
- hsa-miR-26b-5p
- hsa-miR-128-3p
- hsa-miR-421
- hsa-miR-101-3p

microRNA set: GO0008565 protein transporter activity
